# inner ear auditory receptor cell differentiation (GO:0042491)

Organism: Rattus norvegicus
Source: miEAA, GO Annotations indirect mature

microRNAs (1):
rno-miR-652-3p
